GMS10
Homo sapiens, Harmonizome dataset CCLE Cell Line Gene Expression Profiles

disease: glioblastoma (Cell Line Ontology, CLO_0003547)

Set type: cell line
Association: gene-cell line associations by differential expression of gene across cell lines
Measurement: gene expression by microarray

High expression (149):
- SAMHD1 (SAM and HD domain containing deoxynucleoside triphosphate triphosphohydrolase 1)
- JPH2 (junctophilin 2)
- BTN2A1 (butyrophilin subfamily 2 member A1)
- LOC100505851
- ACTN1 (actinin alpha 1)
- NSAP11
- PTPN11 (protein tyrosine phosphatase non-receptor type 11)
- SLC35A5 (solute carrier family 35 member A5)
- HDX (highly divergent homeobox)
- SLC25A3 (solute carrier family 25 member 3)
- OAS2 (2'-5'-oligoadenylate synthetase 2)
- RTL3 (retrotransposon Gag like 3)
- RBM23 (RNA binding motif protein 23)
- OAS3 (2'-5'-oligoadenylate synthetase 3)
- PTPRA (protein tyrosine phosphatase receptor type A)
- GPATCH2L (G-patch domain containing 2 like)
- HERC6 (HECT and RLD domain containing E3 ubiquitin protein ligase family member 6)
- DMRTA2 (DMRT like family A2)
- ACTA1 (actin alpha 1, skeletal muscle)
- FLOT1 (flotillin 1)
- CHST14 (carbohydrate sulfotransferase 14)
- PAX6 (paired box 6)
- TBC1D20 (TBC1 domain family member 20)
- SH2D4A (SH2 domain containing 4A)
- RHOJ (ras homolog family member J)
- DDRGK1 (DDRGK domain containing 1)
- ARFRP1 (ARF related protein 1)
- APAF1 (apoptotic peptidase activating factor 1)
- NKX3-1 (NK3 homeobox 1)
- WHAMM (WASP homolog associated with actin, golgi membranes and microtubules)
- XAF1 (XIAP associated factor 1)
- LINC01551 (long independently transcribed non-coding RNA 1551)
- OR5P2 (olfactory receptor family 5 subfamily P member 2)
- H2BC17 (H2B clustered histone 17)
- KIF23 (kinesin family member 23)
- PPP2CB (protein phosphatase 2 catalytic subunit beta)
- ACTG2 (actin gamma 2, smooth muscle)
- KCNMB1 (potassium calcium-activated channel subfamily M regulatory beta subunit 1)
- RIGI (RNA sensor RIG-I)
- DOCK9 (dedicator of cytokinesis 9)
- OXT (oxytocin/neurophysin I prepropeptide)
- CA3 (carbonic anhydrase 3)
- SOX3 (SRY-box transcription factor 3)
- AVEN (apoptosis and caspase activation inhibitor)
- TOGARAM1 (TOG array regulator of axonemal microtubules 1)
- SOS2 (SOS Ras/Rho guanine nucleotide exchange factor 2)
- SPPL2A (signal peptide peptidase like 2A)
- CFL2 (cofilin 2)
- ARL4D (ARF like GTPase 4D)
- MORF4L1 (mortality factor 4 like 1)
- PALS1 (protein associated with LIN7 1, MAGUK p55 family member)
- DEK (DEK proto-oncogene)
- LOC100126784
- JAM2 (junctional adhesion molecule 2)
- SP8 (Sp8 transcription factor)
- H3C4 (H3 clustered histone 4)
- SGCB (sarcoglycan beta)
- GLRB (glycine receptor beta)
- CTAGE1 (cutaneous T cell lymphoma-associated antigen 1)
- HLA-J (major histocompatibility complex, class I, J (pseudogene))
- TLR4 (toll like receptor 4)
- FGF1 (fibroblast growth factor 1)
- NPAS4 (neuronal PAS domain protein 4)
- GBP1P1 (guanylate binding protein 1 pseudogene 1)
- CHRDL1 (chordin like 1)
- FOXG1 (forkhead box G1)
- LOC100506271 (uncharacterized LOC100506271)
- DNAH12 (dynein axonemal heavy chain 12)
- BTN3A3 (butyrophilin subfamily 3 member A3)
- DCTN6 (dynactin subunit 6)
- CXCL10 (C-X-C motif chemokine ligand 10)
- FREM3 (FRAS1 related extracellular matrix 3)
- ZNF354C (zinc finger protein 354C)
- AOX1 (aldehyde oxidase 1)
- TM9SF1 (transmembrane 9 superfamily member 1)
- NEDD8 (NEDD8 ubiquitin like modifier)
- LOC100506895
- ZSCAN26 (zinc finger and SCAN domain containing 26)
- ACYP2 (acylphosphatase 2)
- UGGT2 (UDP-glucose glycoprotein glucosyltransferase 2)
- MGAM (maltase-glucoamylase)
- MAMDC2 (MAM domain containing 2)
- MYL9 (myosin light chain 9)
- SNTB2 (syntrophin beta 2)
- PDCD1LG2 (programmed cell death 1 ligand 2)
- GADD45B (growth arrest and DNA damage inducible beta)
- ZFAND3 (zinc finger AN1-type containing 3)
- CAP2 (cyclase associated actin cytoskeleton regulatory protein 2)
- BTBD6 (BTB domain containing 6)
- WNT3 (Wnt family member 3)
- DDO (D-aspartate oxidase)
- HLA-A (major histocompatibility complex, class I, A)
- DDX24 (DEAD-box helicase 24)
- POPDC1 (popeye domain cAMP effector 1)
- NEDD1 (NEDD1 gamma-tubulin ring complex targeting factor)
- PVR (PVR cell adhesion molecule)
- CLIC4 (CLIC family member 4)
- HLA-F (major histocompatibility complex, class I, F)
- PML (PML nuclear body scaffold)
- TRAFD1 (TRAF-type zinc finger domain containing 1)
- IRF9 (interferon regulatory factor 9)
- IFIT3 (interferon induced protein with tetratricopeptide repeats 3)
- TCEAL3 (transcription elongation factor A like 3)
- HLA-C (major histocompatibility complex, class I, C)
- FMR1 (fragile X messenger ribonucleoprotein 1)
- CXCL11 (C-X-C motif chemokine ligand 11)
- IDO1 (indoleamine 2,3-dioxygenase 1)
- FERMT2 (FERM domain containing kindlin 2)
- UBR2 (ubiquitin protein ligase E3 component n-recognin 2)
- OASL (2'-5'-oligoadenylate synthetase like)
- PTPN21 (protein tyrosine phosphatase non-receptor type 21)
- RSAD2 (radical S-adenosyl methionine domain containing 2)
- LAYN (layilin)
- AP5S1 (adaptor related protein complex 5 subunit sigma 1)
- MFAP1 (microfibril associated protein 1)
- FAM167B (family with sequence similarity 167 member B)
- CPA3 (carboxypeptidase A3)
- HELZ2 (helicase with zinc finger 2)
- PCDHB8 (protocadherin beta 8)
- CDCA2 (cell division cycle associated 2)
- IFI44L (interferon induced protein 44 like)
- GBP1 (guanylate binding protein 1)
- SLC41A2 (solute carrier family 41 member 2)
- HIF3A (hypoxia inducible factor 3 subunit alpha)
- SLC41A3 (solute carrier family 41 member 3)
- ANKS1B (ankyrin repeat and sterile alpha motif domain containing 1B)
- CMTR1 (cap methyltransferase 1)
- HLA-B (major histocompatibility complex, class I, B)
- FBLIM1 (filamin binding LIM protein 1)
- GTF2A1 (general transcription factor IIA subunit 1)
- CHD6 (chromodomain helicase DNA binding protein 6)
- EFS (embryonal Fyn-associated substrate)
- ESCO2 (establishment of sister chromatid cohesion N-acetyltransferase 2)
- DPY19L4 (dpy-19 like 4)
- SEC14L1 (SEC14 like lipid binding 1)
- GMPR2 (guanosine monophosphate reductase 2)
- SNX16 (sorting nexin 16)
- IFI6 (interferon alpha inducible protein 6)
- INMT (indolethylamine N-methyltransferase)
- SLC30A4 (solute carrier family 30 member 4)
- DYNC1H1 (dynein cytoplasmic 1 heavy chain 1)
- AKAP5 (A-kinase anchoring protein 5)
- TOR1A (torsin family 1 member A)
- ASXL1 (ASXL transcriptional regulator 1)
- RIMS1 (regulating synaptic membrane exocytosis 1)
- TMEM165 (transmembrane protein 165)
- SNX12 (sorting nexin 12)
- C14orf119 (chromosome 14 open reading frame 119)
- ZFHX4 (zinc finger homeobox 4)

Low expression (270):
WNT2B, DKK4, ACTR3B, LINC00304, BCS1L, ALG1, FBRSL1, XPOT, TMEM63C, GHITM, PLA2G1B, ATXN2L, GCLC, POLE4, DYNC2LI1, QRICH2, MED12, CASC2, GABRG1, GLUD1, ATP5MC3, FGF14-IT1, P2RY14, SEMA6C, TULP1,
LOC100506236, MADCAM1, NOXO1, NSG2, PRTN3, PDE2A, COL22A1, TARBP1, TBX4, CEBPE, RNF10, VRTN, LOC100422737, INHA, VPREB3, PIWIL1, LETMD1, PRAM1, WNT4, NACA, PPP1R35, LRG1, CNBD2, DPP10, SOX18,
CNMD, PCDH11X, LOC100506354, CPSF6, INSL5, CRYGD, WIF1, ADAMTS8, OGFOD2, MDH2, GAL3ST1, TREML2, EFCAB6, KCNA10, CYP11B1, CCDC71L, FABP2, ALOX15, MGAT3, LINC01554, WAPL, HELB, MIPEP, DTX2, OLA1,
GAL3ST2, SFR1, DRC3, ABCB8, AKAIN1, SRPK3, MAPK8IP3, RBIS, SLAMF7, JPH3, CCDC184, NACA4P, EIF3D, SRI, CAMKK1, DNAAF8, ITPKC, CHRDL2, ZFAND4, EIF2B1, SCARNA2, BUD31, GTPBP10, KLK2, PYROXD1,
LY6G6F, CYP4F8, GAK, EIF3L, DUS4L, NR0B2, LSM14A, NOP14, NDUFV1, ATF7, PMS2P1, TH, GRIN3A, ENOSF1, SRBD1, ARMC10, NOL12, LSAMP-AS1, SMIM5, DPH5, IFT88, TRAPPC12, CD226, COPS7B, LOC100506548,
NELFA, NF1, SLIT1, CTRL, PDCD11, MLXIP, POLL, DNAI3, SPATA17, C8G, KIF26A, SAMD4B, ZNF766, LRCH4, TRMU, CEACAM21, PSD, FOLR3, PREPL, NOP2, SPEF1, SPSB2, PCNX3, SMARCC2, RNF32,
RXFP1, KDM6B, PUS1, METTL5, TBC1D14, ARHGEF19, FAM53B, ZNF142, PHB2, AP3M1, BUD23, NIF3L1, FRA10AC1, PLA2G6, METTL8, SLC29A4, SPOCK2, MRPS35, ATP6V0A2, PYM1, DDX25, ZNF746, RBFOX1, TRPV5, TAL2,
NIT2, TMEM156, STN1, POLR3A, LOC100507599, LGI2, YWHAG, ZC3H15, MIEF1, PIGG, SBNO1, BORCS5, SND1, CDH23, ERMP1, SLC25A33, DNAJC2, MGC27345, FIS1, TRAPPC14, SIGIRR, COPZ1, NLN, LETM1, C1orf162,
JMJD8, KLHDC8A, SFXN4, GUCY2F, GTF3C2, NHLH2, IGFLR1, TEX19, RNF32-DT, MYG1, PABPC4, EPHB6, BEAN1, SPMIP5, ZBTB2, GPRIN2, ATP6V1C2, NUDT4, BAZ2A, SMUG1, RGS14, ZNF394, PLVAP, TIGD1, MZT2A,
TDRD9, PDE4A, ZNF541, FMO6P, ADAM11, PTPDC1, SNU13, OSBPL8, DDX41, CFAP70, CYP2S1, TMEM182, LINC00852, SPAG11B, CBLN1, LCN8, IGLV4-60, KRT31, PEBP4, NAT8, ERMARD, MTX2, WDR24, PUS7, ANKRD33,
RRP12, SLC34A1, GIT1, STX19, CRHR2, FMO9P, ZBTB49, DGKQ, ADM5, KLHL7, NCCRP1, PPP6R2, PTER, CRHR1, COX20, ATP5F1B, GP1BA, POLR1D, CORO7, FCSK
